GO term: 'de novo' pyridoxal 5'-phosphate biosynthetic process
Species: Saccharomyces cerevisiae S288C
Database: Gene Ontology annotations
Description: The chemical reactions and pathways resulting in the formation of pyridoxal 5'-phosphate, the active form of vitamin B6, from simpler components.
Identifier: GO:0036001
Synonyms: 'de novo' PLP biosynthesis; 'de novo' pyridoxal 5'-phosphate anabolism; 'de novo' pyridoxal 5'-phosphate biosynthesis; 'de novo' pyridoxal 5'-phosphate formation; 'de novo' pyridoxal 5'-phosphate synthesis
Parent terms: is a pyridoxal 5'-phosphate biosynthetic process
Aspect: biological process
Evidence codes: IMP mutant phenotype

Genes annotated directly (1):
- SNO1 (putative pyridoxal 5'-phosphate synthase): involved in, IMP PMID:30498136
